Organism: Homo sapiens
Source: Harmonizome dataset HMDB Metabolites of Enzymes
Set type: metabolite
Association: protein-metabolite associations by manual literature curation
Measurement: association by literature curation

Genes (34):
LPL, APOE, APOA5, PNLIPRP1, DGAT2, MOGAT2, PNPLA3, LIPF, CEL, MGLL, PNLIP, LIPG, APOC3, PNLIPRP2, LIPE, APOB, SLC27A1, P4HB, CES1, PNPLA4, LIPA, MOGAT3, CPT1A, CETP, LIPC,
CPT1B, APOA4, PLB1, APOA1, CD36, MOGAT1, CPT2, DGAT1, MTTP

Gene set: TG(18:1(11Z)/20:5(5Z,8Z,11Z,14Z,17Z)/20:3n6)
Link: http://www.hmdb.ca/metabolites/HMDB49627
